Organism: Xenopus tropicalis
Source: Gene Ontology annotations
Aspect: molecular function
Evidence codes: IBA biological aspect of ancestor

Genes annotated directly: enables, IBA (8):
acvr1b acvr2a acvr2b fst fstl3 tgfbr1 tgfbr2 tgfbr2l

GO term: activin binding
Binding to activin, a dimer of inhibin-beta subunits.
Identifier: GO:0048185
Parent terms: is a protein-containing complex binding
